PMC10248509-Data Sheet 5.CSV--Autophagy AND GSE41177 DE-Genes NOT GSE58294 DE-genes NOT GSE66724 DE-Genes NR4A2
Homo sapiens, Enrichr library Rummagene transcription factors

Study: PMC10248509, GSE41177, GSE58294, GSE66724
Set type: gene sets mined from supplementary tables of open-access papers
Resource: https://rummagene.com/

Genes (66):
ARSA, ATF4, ATG10, ATG2A, ATG4B, ATG5, ATG9B, BAG3, BNIP1, BNIP3L, CASP3, CDKN1A, CLN3, CTSD, CX3CL1, DAPK2, DLC1, DNAJB1, EEF2, EGFR, EIF4EBP1, FOS, FOXO1, GAA, GAPDH,
GOPC, GRID1, GRID2, HDAC1, HDAC6, HSPA5, HSPB8, IL24, IRGM, ITGA3, ITGA6, ITGB4, MAP1LC3A, MAP1LC3B, MAP1LC3B2, MAPK3, MAPK8IP1, MLST8, MTMR14, MTOR, NKX2-3, NRG2, PEA15, PEX14, PEX3,
PIK3R4, PINK1, PRKCD, PRKCQ, RAB5A, RB1, RPTOR, SIRT2, SPHK1, TMEM74, TP53INP2, TP73, TSC2, TUSC1, ULK3, WDR45
